Organism: Homo sapiens
Source: Gene Ontology annotations
Aspect: cellular component
Evidence codes: EXP inferred from experiment; IBA biological aspect of ancestor; IC inferred by curator; IDA direct assay; IEA electronic annotation; IMP mutant phenotype; ISS sequence or structural similarity; NAS non-traceable author statement; TAS traceable author statement

Genes annotated directly (22):
- ASPH (aspartate beta-hydroxylase): located in, TAS PMID:19403607; IEA
- ATP2A1: located in, TAS PMID:11402072; IC PMID:8040329; ISS; IEA
- ATP2A2: located in, EXP PMID:12804600; IDA (part of heart left ventricle) PMID:16402920; TAS PMID:19095005; IEA
- ATP2A3: located in, EXP PMID:15028735; IEA
- CASQ1 (calsequestrin 1): located in, TAS; IEA
- CASQ2 (calsequestrin 2): located in, TAS; IEA
- DMPK (DM1 protein kinase): located in, TAS; ISS; IEA
- FKBP1A (FKBP prolyl isomerase 1A): is active in, IBA | located in, ISS; IEA
- FKBP1B (FKBP prolyl isomerase 1B): is active in, IBA | located in, TAS; IEA
- FKBP1C (FKBP prolyl isomerase family member 1C): is active in, IBA
- ITPR2 (inositol 1,4,5-trisphosphate receptor type 2): located in, IMP PMID:10828023
- KLHL41 (kelch like family member 41): is active in, IBA | located in, IDA PMID:24268659; IEA
- NOS1AP (nitric oxide synthase 1 adaptor protein): located in, IEA; ISS (part of heart) PMID:19800018
- PLN (phospholamban): located in, EXP PMID:12804600; EXP PMID:15598648; EXP PMID:22427649; TAS; 2 more
- RYR1 (ryanodine receptor 1): is active in, IBA | located in, IDA PMID:7556644; TAS; ISS; IEA
- RYR2 (ryanodine receptor 2): is active in, ISS; IBA | located in, TAS PMID:19095005; TAS; ISS (part of regular ventricular cardiac myocyte); IEA
- RYR3 (ryanodine receptor 3): is active in, ISS; IBA | located in, TAS; ISS; IEA
- SLN (sarcolipin): located in, EXP PMID:11781085; EXP PMID:9575189; ISS; IEA
- STIM1 (stromal interaction molecule 1): located in, IDA PMID:25326555
- TMEM38A (transmembrane protein 38A): is active in, IBA; IEA | located in, NAS PMID:19095005; ISS; IEA
- TMEM38B (transmembrane protein 38B): is active in, IBA | located in, NAS PMID:19095005
- TRDN (triadin): located in, TAS PMID:11504710; EXP PMID:22422768; EXP PMID:24325401; IEA

Genes annotated directly: located in, ISS; IEA (10):
REEP5, SLC30A7, TMEM109, RTN2, SRL, DHRS7C, CHERP, JPH2, STRIT1, MRLN

Genes annotated directly: located in, IEA (10):
- SRI (sorcin)
- HRC (histidine rich calcium binding protein)
- SYNE2 (spectrin repeat containing nuclear envelope protein 2)
- CAMK2G (calcium/calmodulin dependent protein kinase II gamma)
- JPH1 (junctophilin 1)
- CAMK2B (calcium/calmodulin dependent protein kinase II beta)
- JSRP1
- CAMK2D (calcium/calmodulin dependent protein kinase II delta)
- ART1 (ADP-ribosyltransferase 1)
- NOS1 (nitric oxide synthase 1)

Complexes and other annotated entities (1):
- Ryanodine 1 complex: located in, IDA PMID:7556644

Further genes annotated to more specific terms (3):
AKAP6, JPH3, JPH4

GO term: sarcoplasmic reticulum membrane
The lipid bilayer surrounding the sarcoplasmic reticulum.
Identifier: GO:0033017
Parent terms: is a endoplasmic reticulum membrane; is a bounding membrane of organelle; part of sarcoplasmic reticulum
Child terms with annotated genes: junctional sarcoplasmic reticulum membrane (11); ryanodine receptor complex (3); phospholamban complex (1)
